# hsa-miR-4797-3p

Organism: Homo sapiens
Source: Harmonizome dataset TargetScan Predicted Nonconserved microRNA Targets
Set type: microRNA
Association: target gene-microRNA associations predicted using nonconserved miRNA seed sequences
Measurement: association by computational motif search

Genes (406):
TMEM17, ZNF615, FAM204A, STOM, EEF1A1, DIMT1, WFDC11, PKN2, UBD, CCDC88C, LYRM7, GRM3, ZFYVE28, ATP11AUN, DNAJC27, DNM1L, MIMS1, COA4, ZNF721, CNTNAP5, LRIF1, RAB18, KRT222, ZNF491, IL26,
BHLHE40, CLEC12B, ABCD3, DEFB118, SGPP1, BACH1, LUC7L3, XKR9, PALS2, TAC1, PTPRG, FGF20, LHFPL1, SNRPB2, SLC9A4, BECN1, FRG2, SRA1, MBD5, NSF, SYNM, FRG2C, TRIP13, NPAS2, GALNT1,
IDE, CTSK, MXD3, PPAT, SYT15, NDUFAF6, CLASP2, FBXL14, CNNM4, PITPNC1, ABRAXAS2, ZFP1, AP1S2, TGIF1, ZNF704, SLFN12, NCF2, TRPM8, ZMYM4, MDC1, ADAMTS3, XG, DORIP1, RIF1, EPHA1,
SH3GL2, RAB11FIP1, SLC45A4, LDLRAD2, TFPI, ABITRAM, ARPC5, GPAT3, FBXO25, LIMCH1, SMCP, FAM171B, CAV2, TAF2, LRIG1, TKT, TRIM22, SECISBP2L, FAM234B, PHC1, MC2R, TMC8, MATN2, NRTN, CLXN,
CNBP, EOGT, TBX21, TFE3, CD300LG, DNASE1L1, P2RY14, ZNF626, FBXO27, LAMTOR3, TWNK, TEDDM1, OXSR1, GEN1, SMARCA1, DLGAP1, NICN1, PCDH17, CALCR, PTPN21, ZNF227, C8B, RGP1, CWC25, ITGB5,
MRPS35, SNX24, MUC13, PBK, ZWILCH, SIGMAR1, TDRD3, GABRB2, RET, MTNAP1, RNF14, SFXN4, RALB, NEDD4, ABCG5, KIF5C, EML4, EHBP1, SFMBT1, CHD2, AFDN, B3GNT5, DDX21, STEAP4, NUDCD1,
ZNF174, PET117, GARIN6, GAD2, VNN1, ZNF69, WWC2, SCNN1B, RNFT1, LRRC19, USP10, LHFPL3, PATE2, FHAD1, CEP55, BIRC3, UGT2A3, FZD7, DPYSL3, ZNF879, COL17A1, ZDHHC11, KBTBD8, DENND1B, FAM135B,
LGI2, CHN1, ZNF329, PDCD2, HDX, COL9A1, CMC4, KBTBD13, OR9Q1, LZTR1, ELAC2, ATP9B, PNMA1, OTUD3, RABIF, STK38L, ADGRG6, PCDHB7, C1orf115, HBS1L, GLIPR2, GNPTAB, TSPEAR, CSF1R, NR3C1,
NFE2L3, MESD, DTL, ASPH, TMPRSS11E, CCDC144A, WDHD1, REXO4, MS4A8, SNRPC, ERMP1, WDR47, KCNA1, E2F6, B3GALT2, COL4A5, COMMD10, SNRPD1, DDX18, SESN3, ATP2B2, SESTD1, PNPLA8, DCAF17, TBC1D25,
DDI1, NRCAM, RASSF3, MTFMT, CARF, TNIP2, NCBP2, COL4A3, SLC25A6, OSMR, USP22, UBP1, EIF2S3, OPHN1, EIF4EBP2, MYOZ3, CXCR2, PPP1R9A, HRNR, IKZF4, TINAG, KATNA1, ERICH3, FERMT1, MAP3K20,
SREK1IP1, PTCD3, ARHGEF33, NUDT13, C16orf82, MRPL22, ESRP1, SMPDL3A, SERINC2, ZNF708, MFAP3, CABP4, ANKRD33B, CCR6, HLA-DPB1, SLC35H1, CDH3, SPDYA, ATP10D, ZNF432, SERBP1, RBM24, SKIL, YES1, BRIP1,
PSMD2, ESYT3, DRAM1, CSNK1G3, CDK19, CLCN3, DENND4C, FBXO5, PDZRN4, CARD8, CA10, SZT2, SIRPA, METTL9, AUNIP, FOXK2, PEX3, TGFBR1, ALAD, SMCHD1, SGPL1, B3GALNT1, HSD17B7, C14orf39, ACOX1,
LRRC14, BCL2, TMX1, ARSK, PAX6, ADAMTS5, SEC11A, HNF4G, STK17A, MB21D2, API5, DNAJC30, FXR1, PROC, MUC20, MAK, LANCL3, ANGPTL1, PANX1, IFNK, CCDC6, CAMKK2, METTL4, TRDN, FAHD1,
LPAR5, SEC22C, PNOC, DMXL2, HIPK1, MTMR7, PRRX1, PDE8A, IL19, SLIRP, SULT4A1, PDXDC1, MRE11, QKI, ZNF629, TENT5D, NPM1, TNIP3, COX20, CBLB, GDA, KCNJ5, ZNF19, MPO, ARL15,
TRIM10, ATCAY, PIGB, EIF4E3, GANC, COL4A4, HSPA4, COMMD2, SLC35D1, KCNJ5-AS1, SKIDA1, NAIP, ZNF572, S1PR5, JPT1, CBX5, PTPRZ1, NSD3, SMIM8, ZNF454, NEDD9, NDUFS1, IL7, SLC35B4, KCTD7,
CDC27, AGPAT5, IMPA1, TMEM50B, REL, SHANK2, PDE4B, MAFA, DHX57, SLU7, BORCS7, N4BP2L2, USP24, TLL2, WDR59, OR12D2, IL9R, RGPD1, OSCP1, CNOT7, ATP6V1B1, DIO2, GRPEL2, RPS6KB1, UGT2B17,
ABCC5, SUN1, ERG, MFSD1, HOOK3, RASGEF1A

Link: http://www.targetscan.org/cgi-bin/targetscan/vert_70/targetscan.cgi?mirg=hsa-miR-4797-3p
